# PD168454

Organism: Homo sapiens
Source: Probes & Drugs

Targets (4):
- ACHE (acetylcholinesterase (Yt blood group)): biochemical pActivity 5.17
- BCHE (butyrylcholinesterase): covalent; biochemical pActivity 5.43
- MAOA (monoamine oxidase A): biochemical pActivity 4.01
- MAOB (monoamine oxidase B): biochemical pActivity 5.08
